Advanced Prostate Carcinoma
Homo sapiens, Harmonizome dataset DisGeNET Gene-Disease Associations

Link: https://www.disgenet.org/browser/0/1/0/C4744712
Set type: disease
Association: gene-disease associations curated from genetic association studies
Measurement: genetic association by data aggregation from genome-wide association and other genetic association studies

Genes (9):
- NPEPPS (aminopeptidase puromycin sensitive)
- IL6 (interleukin 6)
- SST (somatostatin)
- PROS1 (protein S)
- KLK3 (kallikrein related peptidase 3)
- PSAT1 (phosphoserine aminotransferase 1)
- CDKN1B (cyclin dependent kinase inhibitor 1B)
- PLAG1 (PLAG1 zinc finger)
- CDKN1A (cyclin dependent kinase inhibitor 1A)
